# rRNA (pseudouridine) methyltransferase activity

Organism: Arabidopsis thaliana
Source: Gene Ontology annotations
Aspect: molecular function
Evidence codes: IBA biological aspect of ancestor; IEA electronic annotation

Catalysis of the transfer of a methyl group from S-adenosyl-L-methionine to a pseudouridine residue in an rRNA molecule.

Genes annotated directly (1):
- AT3G57000 (nucleolar essential protein-like protein): enables, IEA; IBA

Further genes annotated to more specific terms (1):
- AT5G10620 (methyltransferase)

Identifier: GO:0070037
Parent terms: is a rRNA methyltransferase activity
Child terms with annotated genes: rRNA (pseudouridine-N3-)-methyltransferase activity (1)
